Organism: Homo sapiens
Source: Harmonizome dataset COSMIC Cell Line Gene Mutation Profiles
Set type: cell line
Association: gene-cell line associations by mutation of gene in cell line
Measurement: gene mutation by data aggregation

Genes (471):
SENP1, ULBP2, SYCP2L, KIAA1671, POF1B, RPS6KA4, SIRPA, RBFA, SLC39A4, PPRC1, ITGB4, SPINK5, MCOLN1, PRRC2B, SLC19A3, LPIN1, VPS8, AHNAK2, CHST10, MUC2, TAS2R60, GNL3L, PCDHGA8, DOCK4, TBPL2,
MGAT5B, OR5D14, ZNF207, DOCK7, CLCA2, NCOR1, PDE4DIP, KCTD3, DLEU7, LPXN, DNTT, CCSER1, SAXO1, KDR, DNAH5, EIF2A, RFK, POLR2I, ARID4A, SPPL2C, BMS1, USP40, IGSF11, MORF4L1, GPR101,
SERPINA6, ADAMTSL2, FSTL1, DIP2C, MUC16, ZSWIM5, RGS22, EXOSC5, UBQLN2, PIEZO2, SCG3, FGD4, MYCBP2, KRI1, KMT2A, DSCAML1, GAGE10, ACTL6A, NOTCH2, RFPL3, MAP3K5, CD33, FOXP1, NPY5R, ABL1,
KRTAP9-8, RASSF6, CLRN3, TTLL4, SPTA1, GK, TTN, KRT72, TBC1D22A, MMP2, TCTN2, PBRM1, IL1RAP, HTR1A, CCP110, NRAP, CCT6B, SRL, LRP2, ARSD, IL17RA, PWWP3B, NRIP1, SZT2, MRGPRX4,
PSMB11, NLRP13, PLS1, SAP25, DHPS, RNF157, SNRPD2, DMD, SNRNP40, ARK2C, BBS12, BRWD3, NECAP1, SCD5, CNTN6, ME3, OR9G1, ANTXR2, TRAP1, FREM3, CUL4B, FAM184B, KCTD9, DEPDC5, KCNH4,
SBNO1, TTC21B, RYR3, WDFY4, KCMF1, GOLGB1, KIDINS220, PTPA, NFKBIB, ATXN3L, IQCN, KIR2DS4, RNASEL, GSTM2, SLCO1B1, LYSMD4, LRPPRC, PKD1L3, FZD4, ZNF721, ABCA13, AMT, AGO3, KIAA2013, RASSF2,
NT5DC1, PNLIP, OR2H2, SEZ6, CDH13, PLCZ1, AP1B1, RYK, KNDC1, GPM6A, KASH5, MTCL1, KCNC2, PCDH15, MIOS, CARMIL2, COL1A1, PTGS1, BICDL2, MFSD11, BRINP3, CYP2C18, SLC12A3, FNDC1, KCTD5,
KCNN1, OR7E5P, ABCC10, MUC17, HIPK2, GSTA4, HSPA1L, EHMT1, DNAH9, PCIF1, MUC19, OR6C2, CRB1, SLC5A1, FKBP7, BRINP2, PDGFRA, SRGAP2, LILRB2, PTPRN2, FTH1P19, LRRIQ3, KIF15, CLSTN2, ABCA2,
NINL, CCDC144A, TMC1, PTPRD, TP53, FEZ1, CHERP, SLC16A14, XRN1, ZNF606, VCAN, PCDHGB3, ACSM3, SMARCC1, UGT2B28, DIP2B, LRRIQ1, HABP2, BRD10, FLG, MON2, NELL1, STK24, SUPT6H, PARP10,
CLNK, DDX47, SNX13, MST1R, FYB1, KRTAP19-6, TYW5, ADAMTS6, HECTD1, SKOR1, TSPYL2, OR1Q1, PCDHB6, PARP14, ALG10, BIRC6, PRR11, APOB, DVL3, MAN2B2, STYXL1, NCOA2, POLR1E, SPATA31D4, KCNS1,
PNPLA4, RP1L1, THSD4, APOBEC3B, FRMD5, HK1, FHIP2B, IGSF10, PTPRA, FERMT3, OR10G9, RIMS4, PSMD12, UNC5C, CD86, LAMB1, KATNIP, TRPC3, SEMA6D, PIK3IP1, SNX20, RELN, BCL9L, ADAMTS9, CALB1,
TIPARP, TONSL, RIMS2, BLTP1, FAT2, XPO6, NCKAP1, ZNF536, HCN1, OR56A1, MYT1L, KCNV2, RBM44, DSE, TUBB4B, ADAMTSL1, CEP170, CPXCR1, HECW1, TRIM66, RFPL4A, ARHGEF12, ATXN2L, GTPBP10, PLCH2,
PPP1R3A, PTOV1, DCC, SEPTIN8, PRKG2, USP31, BDP1, PADI4, RAB40AL, ITGAM, ATOSA, MICB, KRT17, OC90, TMEM131L, IFNB1, ADGRG4, PLCB1, ATP5F1A, KDM5C, TCHHL1, NBEAL1, HUWE1, OR2G6, DROSHA,
POLE, EPHA2, CCNH, KIF21B, THAP5, FLNA, LRRC4, GMEB1, PCDHA9, ENOX2, TTLL11, HUS1, WASF1, RASAL1, WDHD1, UBA6, RTP4, TROAP, KCNIP3, PKD1, TP53BP1, HDLBP, TBL2, DGKA, LEKR1,
MAGEB16, IGDCC4, STXBP4, RNLS, RAB31, SHROOM4, REN, TRMU, SPTB, EEF2, SERPINB2, ABCB4, TRIM10, TRIP12, ROS1, ALOX5AP, ADIPOR2, ITGA3, CNKSR2, PLEKHA7, ANKRD36C, CACNA1C, CEP250, OR8U3, CPXM2,
FAN1, USP17L2, SYNE1, GLYR1, CPS1, LARGE1, USP47, POTED, DNAH2, CAPN10, ITGA10, MPO, WBP1, ADAMTS5, CT45A5, DRC8, URGCP, ZZZ3, JMJD1C, IARS1, BAIAP3, CIITA, EVPL, FAM20B, COL5A2,
ENTPD2, SV2B, SLC25A52, CA10, SEMA4B, CDK17, SULT1A2, PORCN, ANK3, MAGEE1, OR2A25, CYP27A1, GDF10, UBE4B, CEP162, ITPRIPL2, OTOGL, KIFC2, MCU, REG1B, ANKRD20A4P, OR8A1, DOP1B, LSG1, FCRL5,
MME, STAB1, NID2, ETNPPL, ADCY5, CALY, MS4A4A, ENO1, HTR1B, OR10J5, SMNDC1, CDH9, RYR2, ANO8, TUBGCP4, INO80, MCF2L, WDFY3, PCDHA11, PHKB, LBR, CIT, SLC19A2, CSMD1, CTSK,
B3GNT4, CHRNA10, FAM13B, ZNF117, STK11IP, C8A, GABRA5, SPAG5, SPATA31D1, TAF1A, IFNAR1, KIF24, ZNF714, CACHD1, PRKCSH, ADGRE5, BOD1L1, PLIN4, PHF21B, TOGARAM1, UST

Gene list: NCI-H378
disease: carcinoma; classic small cell lung cancer (lung primary) (Cell Line Ontology, CLO_0008086)
